# nucleosome assembly

Organism: Candida dubliniensis CD36
Source: Gene Ontology annotations
Aspect: biological process
Evidence codes: IEA electronic annotation

The aggregation, arrangement and bonding together of a nucleosome, the beadlike structural units of eukaryotic chromatin composed of histones and DNA.

Genes annotated directly (3):
- ASF1 (nucleosome assembly factor): acts upstream of or within, IEA
- CD36_54260 (uncharacterized protein): acts upstream of or within, IEA
- HHO1 (histone): acts upstream of or within, IEA

Identifier: GO:0006334
Synonyms: nucleosome modeling
Parent terms: is a nucleosome organization; is a protein-DNA complex assembly; part of chromatin organization
